# phosphatidylglycerol binding

Organism: Homo sapiens
Source: Harmonizome dataset GO Molecular Function Annotations 2023
Set type: molecular function
Association: gene-molecular function associations from curated gene annotations
Measurement: association by literature curation

Interacting selectively and non-covalently with phosphatidylglycerol. (Gene Ontology, GO_1901611)

Genes (14):
- ANXA13 (annexin A13)
- GSDMD (gasdermin D)
- GSDME (gasdermin E)
- MME (membrane metalloendopeptidase)
- NME4 (NME/NM23 nucleoside diphosphate kinase 4)
- OPA1 (OPA1 mitochondrial dynamin like GTPase)
- PITPNA (phosphatidylinositol transfer protein alpha)
- PITPNC1 (phosphatidylinositol transfer protein cytoplasmic 1)
- PLEKHN1 (pleckstrin homology domain containing N1)
- PLTP (phospholipid transfer protein)
- RPE65 (retinoid isomerohydrolase RPE65)
- STOML2 (stomatin like 2)
- UCP1 (uncoupling protein 1)
- UQCC3 (ubiquinol-cytochrome c reductase complex assembly factor 3)

Link: http://amigo.geneontology.org/amigo/term/GO:1901611
